GO term: glyceraldehyde-3-phosphate biosynthetic process
Species: Pseudomonas aeruginosa PAO1
Database: Gene Ontology annotations
Description: The chemical reactions and pathways resulting in the formation of glyceraldehyde-3-phosphate, an important intermediate in glycolysis.
Identifier: GO:0046166
Synonyms: glyceraldehyde 3-phosphate biosynthesis; glyceraldehyde 3-phosphate biosynthetic process; glyceraldehyde-3-phosphate anabolism; glyceraldehyde-3-phosphate biosynthesis; glyceraldehyde-3-phosphate formation; glyceraldehyde-3-phosphate synthesis
Parent terms: is a glyceraldehyde-3-phosphate metabolic process; is a aldehyde biosynthetic process; is a organophosphate biosynthetic process; is a carbohydrate derivative biosynthetic process
Aspect: biological process
Evidence codes: IBA biological aspect of ancestor

Genes annotated directly (1):
- tpiA (triosephosphate isomerase): involved in, IBA
